Organism: Homo sapiens
Source: Harmonizome dataset HMDB Metabolites of Enzymes
Set type: metabolite
Association: protein-metabolite associations by manual literature curation
Measurement: association by literature curation

Genes (34):
PNPLA3 PLB1 MTTP APOA5 PNLIPRP1 LPL PNLIP CETP APOC3 PNPLA4 LIPA LIPC DGAT2 MOGAT1 CPT2 LIPG APOA1 APOE SLC27A1 CPT1A APOB CPT1B CEL MOGAT2 CES1
LIPE MOGAT3 MGLL DGAT1 CD36 LIPF PNLIPRP2 APOA4 P4HB

Gene set: TG(20:5(5Z,8Z,11Z,14Z,17Z)/20:3(5Z,8Z,11Z)/22:5(7Z,10Z,13Z,16Z,19Z))
Link: http://www.hmdb.ca/metabolites/HMDB55734
